Organism: Homo sapiens
Source: ChEA3 tissue library, other lower GI
Content: genes co-expressed with the factor in samples of this tissue

Co-expressed genes (300):
BIRC6, SETX, SMG1P3, ZNF460, MYCBP2, ZBED6, WDR7, BLTP1, USP34, PRR14L, TRIP12, ARID2, RALGAPA1, NF1, DMXL1, SMAD2, ASH1L, SPG11, LRBA, SCAF8, MDN1, SETD2, RNF169, UBR1, DST,
ARFGEF1, SMCHD1, USP24, HERC1, MGA, DENND4C, AC092881.1, NIPBL, ARID1B, ATAD2B, UBR3, STAG1, CLTC, ICE1, UBR2, TET2, MACF1, PCNX1, DOP1A, ZNF451, JMJD1C, FRK, UBR5, SMG1, GDAP2,
UTRN, NRIP1, ITPR2, OTULIN, CRYBG3, GAPDHP39, EPG5, MED13, COL10A1, FER, RBM15, ERCC6L2, RLIM, ALMS1, ASCC3, BRWD1, ERCC6, FOCAD, DICER1, HECTD1, NSD1, SFT2D2, MKLN1, RP11-390P2.2, ZZZ3,
RICTOR, TRIP11, ZNF124, DDX18P1, RPAP2, CPLANE1, DIP2B, USP15, ZNF587B, ANAPC1, ATP9B, PIK3C3, PHF3, ASB3, FBXL4, TRAPPC11, RAB3GAP2, BACH1, MBD5, BLTP3B, KYNU, WAPL, RP11-631M6.3, FGD6, DYRK1A,
TRPM7, TMEM182, WDFY3, NBAS, LIN7C, USP32, RELCH, CYB5R4, AQR, RAPGEF6, PRKDC, ATM, ALPK1, UNC80, RP11-536C10.3, CEP350, KIF1B, AHCTF1, RP11-177N22.2, ANKRD17, ATF7IP, TASOR2, HBS1L, TAS2R30, TPP2,
KIAA1328, VPS13C, ZNF91, VCPIP1, CLASP2, FAM135A, SNX13, KMT2C, RC3H1, GAPVD1, ARHGAP5, RP11-430C7.2, N4BP2, MON2, ARHGEF12, RIF1, INVS, THADA, NUP205, CLN5, VPS13D, ZBTB37, BMPR1A, PDS5A, VPS13B,
AHR, ATG2B, DOCK7, MYO9A, CNOT1, PIK3R4, DNAJC13, ECPAS, RLF, RP11-420A21.1, PHF20L1, NCBP1, DDHD1, RP11-231N9.1, PDHA1P1, ERBIN, NEGR1, RP11-391L3.5, BRD10, RGPD8, SRD5A1, TPR, CEP192, SBNO1, SYNE1,
ZNF148, RP1-261D10.1, LYST, IFNK, ALS2, NIN, TAS2R46, DENND4A, LCLAT1, SKIL, USP38, ZNF484, RAD17P2, NOPCHAP1, ARFGEF2, FBXO38, PPP6R3, MAB21L3, CHD1, TPM3P1, FNDC3B, ZFX, RAPGEF2, INTS6, KIAA0825,
RANBP2, HEATR5B, KLHL11, KDM4C, KDM6A, POLA1, CDK17, MRTFB, APC, RPL7P14, ATP11B, SMG1P5, ZNF638, SLC2A3P4, FNIP1, NPAT, DOCK10, VPS13A, VPS8, CDK13, ZNF106, MIPOL1, SECISBP2, AVL9, MARK2P8,
REL, ARL5A, RGPD6, ATP7A, ZFYVE9, SMG1P1, NCOA2, TOGARAM1, GPATCH2L, CCNH, EXOC2, PARP8, CDC42EP3P1, BBS9, PRDM5, RP11-214J9.1, TMEM14EP, MCM9, ZNF644, LRP6, SOS2, AL023806.1, TBL1XR1, ZNF780A, ZSCAN30,
GNAI3, SHPRH, PIK3C2A, ZNF292, RNF138P1, ARMC8, PHC3, RP11-274J7.3, MLH3, DYNC2H1, AC097721.1, ATE1, PRELID1P3, AC023271.1, DMXL2, LNPEP, GADL1, PARP14, EVI5, ATP5PDP4, NEDD4, RP11-157K17.5, ZNF81, ZNF800, ZNF280D,
MSH6, KIDINS220, BPTF, FAM204BP, COP1, CDC42BPA, RTTN, ZMYM4, TAS2R50, MAPK6P3, MUSK, PSMD10P1, CCNB2P1, EXOC6B, XPO4, DDX18P5, ACAP2, REPS1, ATP6V1G1P4, PANK3, KAT6A, NR2C2, ZNF417, OXNAD1, RPS6KC1

Transcription factor: ZNF407 (zinc finger protein 407)
